Organism: Mus musculus
Source: PanglaoDB
Organ: Immune system
Germ layer: Mesoderm

Canonical markers (12):
- Adgre1 (adhesion G protein-coupled receptor E1)
- Ccr3 (C-C motif chemokine receptor 3)
- Cd86 (CD86 antigen)
- Hmox1 (heme oxygenase 1)
- Mertk (MER proto-oncogene tyrosine kinase)
- Nr1h3 (nuclear receptor subfamily 1, group H, member 3)
- Spic (Spi-C transcription factor (Spi-1/PU.1 related))
- Siglec1 (sialic acid binding Ig-like lectin 1, sialoadhesin)
- Slc11a1 (solute carrier family 11 (proton-coupled divalent metal ion transporters), member 1)
- Slc40a1 (solute carrier family 40 (iron-regulated transporter), member 1)
- Treml4 (triggering receptor expressed on myeloid cells-like 4)
- Vcam1 (vascular cell adhesion molecule 1)

Cell type: Red pulp macrophages
